Gene set: MP:0011968 decreased threshold for auditory brainstem response
Species: Mus musculus
Database: Enrichr library MGI Mammalian Phenotype 2017
Set type: genes associated with a phenotype

Genes (33):
Epb41l4b, Enox1, Sobp, C1qtnf5, Tbc1d4, Zdhhc11, Zfp961, Aldh1l1, Gjb6, Pacsin2, Med11, Rnf144b, Dnajc28, Loxl1, Sirpa, Nxn, Prss3b, Hemgn, Gpsm3, C4ORF22, Sarnp, Hc, Mocs2, Frs2, Atp2b2,
Spo11, Sp5, Dok7, Glycam1, Gfpt2, Fabp1, Ltbp2, Tspyl2
